# MP_INCREASED_PHYSIOLOGICAL_SENSITIVITY_TO_XENOBIOTIC

Organism: Mus musculus
Source: MSigDB 2026.2.Mm, Mammalian Phenotype Ontology

decrease in the dose or concentration of a compound foreign to living organisms required to induce a specific level of physiological response or increase in the severity of physiological response to a given dose or concentration of a compound foreign to living organisms

Members (158):
Abcb1a, Abcb6, Abcc1, Abcc10, Abcc2, Abcg2, Ache, Adamts18, Adcyap1, Adh5, Agtr2, Agxt, Ahr, Akt3, Als2, Amfr, Ang, Apod, Aqp5, Arfip2, Atf6, Bche, Blmh, Cast, Ccr2,
Ccr5, Cdadc1, Cebpb, Ces1c, Chd1l, Chrm1, Clec4a4, Cnr1, Col5a3, Cpa3, Cpb2, Cradd, Crbn, Cth, Cx3cl1, Cx3cr1, Cygb, Cyp1a1, Dnah11, Drd2, Edil3, Eif2ak3, Ercc1, Ereg, Fan1,
Fanca, Fancd2, Fancf, Folr1, Frzb, Fst, Gal, Gast, Gatm, Gclm, Glp2r, Gnai2, Gpr26, Grhpr, Gria2, Gria4, Grn, Gsta3, Hnrnpab, Hpca, Htr2c, Htra2, Htt, Hyou1, Il10,
Il22, Il36rn, Il6, Il6st, Ivns1abp, Kit, Lancl1, Lynx1, Map3k8, Mgmt, Mir22, Mir425, Mir451a, Mpg, Mpo, Mto1, Mus81, Myd88, Myh11, Myh6, N4bp1, Nacc1, Naip1, Ndfip1, Ndnf,
Nfe2l2, Nos1, Nos3, Npas4, Npy2r, Nr1i2, Nr1i3, Ntrk2, Ociad1, Ogg1, Park7, Pdc, Pomc, Pon1, Pramel1, Prf1, Prima1, Prkdc, Psen1, Ptger1, Ptgs1, Ptgs2, Ptk2, Ptpn22, Rangrf,
Rhoj, Rps6ka5, Ryr1, Ryr2, Sdc4, Selenov, Setx, Slc18a2, Slc19a1, Slc1a3, Slc22a3, Slc26a1, Slc47a1, Slc6a2, Slc6a4, Slx4, Smarcal1, Snca, Sod2, Spp1, Taar1, Tdp1, Tdp2, Tgm2, Tiparp,
Tmbim6, Tmem175, Trp73, Tusc2, Tyrobp, Ucp2, Usp38, Zfp451

Exact source: MP:0008873
